Organism: Mus musculus
Source: Gene Ontology annotations
Aspect: biological process
Evidence codes: IBA biological aspect of ancestor; IDA direct assay

Genes annotated directly (1):
- Akna (AT-hook transcription factor): involved in, IDA PMID:30787442; IBA

GO term: neuroblast delamination
The negative regulation of cell adhesion process in which a neuroblast splits off of a neurectodermal sheet.
Identifier: GO:0060234
Parent terms: is a delamination
